Organism: Homo sapiens
Source: Enrichr library DisGeNET
Set type: genes associated with a disease
Resource: https://www.disgenet.org

Genes (32):
- ACE (angiotensin I converting enzyme)
- ACTB (actin beta)
- ADRB2 (adrenoceptor beta 2)
- AGTR1 (angiotensin II receptor type 1)
- CA2 (carbonic anhydrase 2)
- CFTR (CF transmembrane conductance regulator)
- CYBA (cytochrome b-245 alpha chain)
- CYP11B2 (cytochrome P450 family 11 subfamily B member 2)
- EDN1 (endothelin 1)
- EDNRA (endothelin receptor type A)
- EGLN1 (egl-9 family hypoxia inducible factor 1)
- GAPDH (glyceraldehyde-3-phosphate dehydrogenase)
- GNB3 (G protein subunit beta 3)
- GSTP1 (glutathione S-transferase pi 1)
- GUCY1A1 (guanylate cyclase 1 soluble subunit alpha 1)
- HSPA1A (heat shock protein family A (Hsp70) member 1A)
- HSPA1B (heat shock protein family A (Hsp70) member 1B)
- HSPA1L (heat shock protein family A (Hsp70) member 1 like)
- HSPA4 (heat shock protein family A (Hsp70) member 4)
- NFYC (nuclear transcription factor Y subunit gamma)
- NOS3 (nitric oxide synthase 3)
- NR3C1 (nuclear receptor subfamily 3 group C member 1)
- POTEF (POTE ankyrin domain family member F)
- REN (renin)
- SFTPA1 (surfactant protein A1)
- SFTPA2 (surfactant protein A2)
- SLC25A20 (solute carrier family 25 member 20)
- SULT1A1 (sulfotransferase family 1A member 1)
- TH (tyrosine hydroxylase)
- TIMP3 (TIMP metallopeptidase inhibitor 3)
- VEGFA (vascular endothelial growth factor A)
- VWF (von Willebrand factor)

Set: High altitude pulmonary edema
